Organism: Homo sapiens
Source: DisGeNET, all sources
Class: Neoplastic Process

Score below 0.1, mostly text-mined (8):
BTG1, CDH1, OGG1, PDGFRB, TIMP1, TP53, CXCL16, ING5

Disease: Carcinoma, diffuse type
UMLS: C0334280
